# positive regulation of termination of RNA polymerase II transcription

Organism: Macaca mulatta
Source: Gene Ontology annotations
Aspect: biological process
Evidence codes: IEA electronic annotation

Any process that activates or increases the frequency, rate or extent of termination of RNA polymerase II transcription.

Genes annotated directly (1):
- WNK1 (WNK lysine deficient protein kinase 1): involved in, IEA

Further genes annotated to more specific terms (4):
- PPP1CA (protein phosphatase 1 catalytic subunit alpha)
- PPP1R10 (protein phosphatase 1 regulatory subunit 10)
- PRR3 (proline rich 3)
- SETX (senataxin)

Identifier: GO:1904595
Synonyms: positive regulation of RNA 3'-end formation by RNA polymerase II; positive regulation of RNA polymerase II transcription termination; positive regulation of transcription termination from Pol II promoter; positive regulation of transcription termination from RNA polymerase II promoter; up regulation of RNA 3'-end formation by RNA polymerase II; up regulation of RNA polymerase II transcription termination
Parent terms: is a positive regulation of termination of DNA-templated transcription; is a regulation of termination of RNA polymerase II transcription
Regulates: positively regulates termination of RNA polymerase II transcription
Child terms with annotated genes: positive regulation of termination of RNA polymerase II transcription, poly(A)-coupled (4)
